# argininosuccinate synthase activity

Organism: Candidozyma auris
Source: Gene Ontology annotations
Aspect: molecular function
Evidence codes: IEA electronic annotation

Catalysis of the reaction: ATP + L-citrulline + L-aspartate = AMP + diphosphate + (N(omega)-L-arginino)succinate.

Genes annotated directly (1):
- CJI97_000687: enables, IEA

Identifier: GO:0004055
Parent terms: is a ligase activity, forming carbon-nitrogen bonds
